# regulation of Fas signaling pathway

Organism: Canis lupus familiaris
Source: Gene Ontology annotations
Aspect: biological process
Evidence codes: IEA electronic annotation

Any process that modulates the frequency, rate or extent of Fas signaling pathway.

Genes annotated directly (2):
- SP100 (SP100 nuclear antigen): involved in, IEA
- ZDHHC7 (zinc finger DHHC-type palmitoyltransferase 7): involved in, IEA

Further genes annotated to more specific terms (1):
- TMBIM1 (transmembrane BAX inhibitor motif containing 1)

Identifier: GO:1902044
Synonyms: regulation of Apo-1 signaling pathway; regulation of CD95 signaling pathway; regulation of Fas receptor signaling pathway; regulation of FasR signaling pathway
Parent terms: is a regulation of signal transduction
Regulates: regulates Fas signaling pathway
Child terms with annotated genes: negative regulation of Fas signaling pathway (1)
